acetazolamide
Homo sapiens, DSigDB

Evidence: text mining of abstracts

Genes named with it (14):
- AQP1 (aquaporin 1 (Colton blood group)): PMID 20512452, 20512452, 22116425, 23029347, 23029347, 24200065
- AQP4 (aquaporin 4): PMID 23462267, 22116425, 22051773, 22051773, 23142267, 20886625
- CACNA1S (calcium voltage-gated channel subunit alpha1 S): PMID 22094484, 22253645, 20123788, 19822448, 21492892
- CEBPZ (CCAAT enhancer binding protein zeta): PMID 24371025, 20210532, 22918426, 23816939, 24439330, 21757531
- CFB (complement factor B): PMID 22989910, 24418726, 24081155, 24251826, 23578004, 20495897
- CSF2 (colony stimulating factor 2): PMID 22423118, 24717891, 24634454, 22050895, 24731573, 23744692
- CYREN (cell cycle regulator of NHEJ): PMID 22760854, 21691988, 21386110, 21793079, 22378919, 24634454
- DNMT1 (DNA methyltransferase 1): PMID 22305523, 21827920, 21827920, 20696761, 20696761, 21492892
- EVA1C (eva-1 homolog C): PMID 20966128, 24067184, 22039408, 22116370, 22116370, 24260196
- HPCA (hippocalcin): PMID 24768804, 24768804, 24768804, 22942164, 20663518, 20663518
- KCNE3 (potassium voltage-gated channel subfamily E regulatory subunit 3): PMID 22094484, 21665479, 22305523, 22253645, 22253645, 20123788
- MINDY3 (MINDY lysine 48 deubiquitinase 3): PMID 20036446, 25050167, 22079760, 20051495, 22097714, 21530302
- RHO (rhodopsin): PMID 23508755, 23275036, 24688265, 24451922, 21963486, 22023333
- SLC25A20 (solute carrier family 25 member 20): PMID 22097714, 23633596, 24682061, 21524585, 20472102, 22745834
